Organism: Mus musculus
Source: MSigDB 2026.2.Mm, GO cellular component

Members (116):
- Bud13 (BUD13 homolog)
- Srrm2 (serine/arginine repetitive matrix 2)
- Eif4a3 (eukaryotic translation initiation factor 4A3)
- Luc7l (Luc7-like)
- Prpf40a (pre-mRNA processing factor 40A)
- Dhx15 (DEAH-box helicase 15)
- Sf3b6 (splicing factor 3B, subunit 6)
- Cwc27 (CWC27 spliceosome-associated protein)
- Snrpg (small nuclear ribonucleoprotein polypeptide G)
- Snrpc (U1 small nuclear ribonucleoprotein C)
- Snrnp200 (small nuclear ribonucleoprotein 200 (U5))
- Snrpf (small nuclear ribonucleoprotein polypeptide F)
- Lsm5 (LSM5 homolog, U6 small nuclear RNA and mRNA degradation associated)
- Snrpb2 (U2 small nuclear ribonucleoprotein B)
- Sf3a2 (splicing factor 3a, subunit 2)
- Fam32a (family with sequence similarity 32, member A)
- Aqr (aquarius)
- Htatsf1 (HIV TAT specific factor 1)
- Sf3b2 (splicing factor 3b, subunit 2)
- Dhx16 (DEAH-box helicase 16)
- Mfap1a (microfibrillar-associated protein 1A)
- Psme3ip1 (proteasome activator subunit 3 interacting protein 1)
- Gcfc2 (GC-rich sequence DNA binding factor 2)
- Snrpd1 (small nuclear ribonucleoprotein D1)
- Sf3b3 (splicing factor 3b, subunit 3)
- Snrpe (small nuclear ribonucleoprotein E)
- Mfap1b (microfibrillar-associated protein 1B)
- Sf3a3 (splicing factor 3a, subunit 3)
- Prpf18 (pre-mRNA processing factor 18)
- Tfip11 (tuftelin interacting protein 11)
- Dhx38 (DEAH-box helicase 38)
- Luc7l3 (LUC7-like 3 (S. cerevisiae))
- Prpf8 (pre-mRNA processing factor 8)
- Rbm8a (RNA binding motif protein 8a)
- Cwc22rt3 (CWC22 spliceosome-associated protein, retrotransposed 3)
- Rbmx2 (RNA binding motif protein, X-linked 2)
- Magohb (mago homolog B, exon junction complex core component)
- Frg1 (FSHD region gene 1)
- Ccdc12 (coiled-coil domain containing 12)
- Cdc5lrt9 (cell division cycle 5 like, retrotransposed 9)
- Magoh (mago homolog, exon junction complex core component)
- Cir1
- Ppil4 (peptidylprolyl isomerase (cyclophilin)-like 4)
- Snrpd3 (small nuclear ribonucleoprotein D3)
- Prpf4 (pre-mRNA processing factor 4)
- Lsm4 (LSM4 homolog, U6 small nuclear RNA and mRNA degradation associated)
- Lsm7 (LSM7 homolog, U6 small nuclear RNA and mRNA degradation associated)
- Syf2 (SYF2 homolog, RNA splicing factor (S. cerevisiae))
- Xab2 (XPA binding protein 2)
- Sart1 (squamous cell carcinoma antigen recognized by T cells 1)
- Eif4a3l2 (eukaryotic translation initiation factor 4A3 like 2)
- Casc3 (exon junction complex subunit)
- Sf3b4 (splicing factor 3b, subunit 4)
- Naa12 (N(alpha)-acetyltransferase 12, NatA catalytic subunit)
- Wdr70 (WD repeat domain 70)
- Wbp4 (WW domain binding protein 4)
- Cwc15 (CWC15 spliceosome-associated protein)
- Eftud2 (elongation factor Tu GTP binding domain containing 2)
- Lsm3 (LSM3 homolog, U6 small nuclear RNA and mRNA degradation associated)
- Prpf40b (pre-mRNA processing factor 40B)
- Kin (Kin17 DNA and RNA binding protein)
- Rbm22 (RNA binding motif protein 22)
- Snrpd2 (small nuclear ribonucleoprotein D2)
- Srrm1 (serine/arginine repetitive matrix 1)
- Dhx8 (DEAH-box helicase 8)
- Ddx42 (DEAD box helicase 42)
- Eif4a3l1 (eukaryotic translation initiation factor 4A3 like 1)
- Rnf113a2 (ring finger protein 113A2)
- Ppil2 (peptidylprolyl isomerase (cyclophilin)-like 2)
- Sf3b1 (splicing factor 3b, subunit 1)
- Snrpa1 (small nuclear ribonucleoprotein polypeptide A')
- Crnkl1 (crooked neck pre-mRNA splicing factor 1)
- Sf3a1 (splicing factor 3a, subunit 1)
- Smu1 (smu-1 suppressor of mec-8 and unc-52 homolog (C. elegans))
- Bcas2 (BCAS2 pre-mRNA processing factor)
- Ppil1 (peptidylprolyl isomerase (cyclophilin)-like 1)
- Plrg1 (pleiotropic regulator 1)
- Phf5a (PHD finger protein 5A)
- Isy1 (spliceosome associated protein)
- Lsm6 (LSM6 homolog, U6 small nuclear RNA and mRNA degradation associated)
- Cdc40 (cell division cycle 40)
- Lsm8 (LSM8 homolog, U6 small nuclear RNA associated)
- Prpf19 (pre-mRNA processing factor 19)
- Cdc5lrt8 (cell division cycle 5 like, retrotransposed 8)
- Cdc5l (cell division cycle 5-like)
- Prpf38a (PRP38 pre-mRNA processing factor 38 (yeast) domain containing A)
- Cactin (cactin, spliceosome C complex subunit)
- Prpf31 (pre-mRNA processing factor 31)
- Zmat2 (zinc finger, matrin type 2)
- Snrnp40 (small nuclear ribonucleoprotein 40 (U5))
- Snip1 (Smad nuclear interacting protein 1)
- Luc7l2 (LUC7-like 2 (S. cerevisiae))
- Prpf3 (pre-mRNA processing factor 3)
- Yju2 (YJU2 splicing factor)
- Bud31 (BUD31 homolog)
- Cwc25 (CWC25 spliceosome-associated protein)
- Lsm2 (LSM2 homolog, U6 small nuclear RNA and mRNA degradation associated)
- Snrpn (small nuclear ribonucleoprotein N)
- Snw1 (SNW domain containing 1)
- Slu7 (SLU7 splicing factor homolog (S. cerevisiae))
- U2af2 (U2 small nuclear ribonucleoprotein auxiliary factor (U2AF) 2)
- Prpf39 (pre-mRNA processing factor 39)
- Ddx46 (DEAD box helicase 46)
- Snrnp70 (small nuclear ribonucleoprotein 70 (U1))
- Sf3b5 (splicing factor 3b, subunit 5)
- Yju2b (YJU2 splicing factor homolog B)
- Ppwd1 (peptidylprolyl isomerase domain and WD repeat containing 1)
- Ppie (peptidylprolyl isomerase E (cyclophilin E))
- Snu13 (SNU13 homolog, small nuclear ribonucleoprotein (U4/U6.U5))
- Prkrip1 (Prkr interacting protein 1 (IL11 inducible))
- Snrpb (small nuclear ribonucleoprotein B)
- Prpf6 (pre-mRNA splicing factor 6)
- Ik (IK cytokine)
- Rnf113a1 (ring finger protein 113A1)
- Cwc22 (CWC22 spliceosome-associated protein)
- Nkap (NFKB activating protein)

Gene list: GOCC_U2_TYPE_SPLICEOSOMAL_COMPLEX
U2-type spliceosomal complex
Exact source: GO:0005684
